Organism: Homo sapiens
Source: Gene Ontology annotations
Aspect: biological process
Evidence codes: IEA electronic annotation; ISS sequence or structural similarity

Genes annotated directly (1):
- AGTR2 (angiotensin II receptor type 2): involved in, ISS; IEA

Further genes annotated to more specific terms (16):
- PRCP (prolylcarboxypeptidase)
- ACE (angiotensin I converting enzyme)
- ANPEP (alanyl aminopeptidase, membrane)
- PIEZO2 (piezo type mechanosensitive ion channel component 2)
- CMA1 (chymase 1)
- ENPEP (glutamyl aminopeptidase)
- ATP6AP2 (ATPase H+ transporting accessory protein 2)
- PREP (prolyl endopeptidase)
- MME (membrane metalloendopeptidase)
- CTSG (cathepsin G)
- CTSZ (cathepsin Z)
- REN (renin)
- CPA3 (carboxypeptidase A3)
- ACE2 (angiotensin converting enzyme 2)
- EDNRB (endothelin receptor type B)
- PCSK5 (proprotein convertase subtilisin/kexin type 5)

GO term: regulation of systemic arterial blood pressure by circulatory renin-angiotensin
The process in which angiotensinogen metabolites in the bloodstream modulate the force with which blood passes through the circulatory system. The process begins when renin is released and cleaves angiotensinogen.
Identifier: GO:0001991
Synonyms: circulatory renin-angiotensin blood pressure regulation; circulatory renin-angiotensin regulation of blood pressure
Parent terms: is a regulation of systemic arterial blood pressure by renin-angiotensin
Child terms with annotated genes: renal response to blood flow involved in circulatory renin-angiotensin regulation of systemic arterial blood pressure (3); regulation of angiotensin levels in blood (13)
